Organism: Danio rerio
Source: Alliance of Genome Resources disease annotations
Evidence codes: IEA electronic annotation

Associated genes (4):
- lyrm7 (LYR motif containing 7): implicated via orthology, IEA based on MZM1 (Sce)
- trmt5 (tRNA methyltransferase 5): implicated via orthology, IEA based on TRM5 (Sce)
- uqcrfs1 (ubiquinol-cytochrome c reductase, Rieske iron-sulfur polypeptide 1): implicated via orthology, IEA based on UQCRFS1 (Hsa)
- uqcrh (ubiquinol-cytochrome c reductase hinge protein): implicated via orthology, IEA based on UQCRH (Hsa)

Further genes annotated to more specific terms (9):
- uqcc3 (ubiquinol-cytochrome c reductase complex assembly factor 3)
- uqcrc2b (ubiquinol-cytochrome c reductase core protein 2b)
- uqcrq (ubiquinol-cytochrome c reductase, complex III subunit VII)
- bcs1l (BCS1 ubiquinol-cytochrome c reductase complex chaperone)
- uqcrc2a (ubiquinol-cytochrome c reductase core protein 2a)
- uqcrb (ubiquinol-cytochrome c reductase binding protein)
- cyc1 (cytochrome c1)
- uqcc2 (ubiquinol-cytochrome c reductase complex assembly factor 2)
- ttc19 (tetratricopeptide repeat domain 19)

Disease: mitochondrial complex III deficiency
A mitochondrial metabolism disease characterized by impaired function of one or more of the proteins making up the mitochondrial respiratory chain complex III.
Identifier: DOID:0111139
Parent terms: is a mitochondrial metabolism disease
Child terms with annotated genes: mitochondrial complex III deficiency nuclear type 2 (1); mitochondrial complex III deficiency nuclear type 1 (1); mitochondrial complex III deficiency nuclear type 3 (1); mitochondrial complex III deficiency nuclear type 4 (1); mitochondrial complex III deficiency nuclear type 5 (2); mitochondrial complex III deficiency nuclear type 6 (1); mitochondrial complex III deficiency nuclear type 7 (1); mitochondrial complex III deficiency nuclear type 8 (1); mitochondrial complex III deficiency nuclear type 9 (1)
